Transcription factor: CLOCK (clock circadian regulator)
Species: Homo sapiens
Database: ChEA3 tissue library, upper GI
Content: genes co-expressed with the factor in samples of this tissue

Co-expressed genes (300):
AFF1, DICER1, HIPK3, OR7E36P, DOCK9, CUL3, CLTC, ITPR2, MBNL3, PABPC1P12, EHF, EPHA8, CMAHP, RP11-364M6.1, H4C2, ABLIM1, TSSC2, STEAP2, DASS-23B5.1, TNPO1P3, HECTD1, RNF6, CEP20, CEACAMP10, SNX16,
ABLIM3, RRP9, POF1B, CCP110, ZNF812P, SLC10A5, CIMIP2C, FAM135A, DENND1B, HNRNPKP3, ATR, VPS13D, RP11-311B14.1, MTFR1, ZMYM2, FBXL5, FUT2, SH3BGRL2, FHIP1A, IPPK, RP11-603K19.1, H2AC16, RGPD8, ARMC8, KPNA4,
RHOT1P2, GBP2, EIF1AD, SORT1, QRSL1P3, DBP, H3C8, SMPD2, UTRN, WDR74, PDE6D, PCDHGC4, GCOM1, RP11-315D13.1, STRN, UTY, IKZF2, LRRC63, H3C2, VPS37C, TIAM1, DSG1, BTBD7, SIRT5, ENTPD1,
RP11-272L13.4, CRYBG1, SACK1B, MMRN1, AHNAK, PIGFP2, RP1-37M3.8, NOTCH2, ERMP1, ACOX1, RP11-368J22.2, AFF4, EPHA1, LETM1, CTD-2540L5.9, BARX2, TCF20, LL0XNC01-131B10.2, EID3, RNF169, MED13, GBP6, CLDN20, SDSL, H4C5,
ANKRD20A11P, TAS2R3, RBKS, MDN1, DSC3, ATP11B, PTPN13, ARHGEF12, USP53, COBLL1, H2AC21, TACC1, SACK1A, PRKCH, TAF1D, MYCBP2, RP11-568G11.5, TUT7, CA12, RP11-239C9.1, RP1-152L7.5, RPL7L1P12, FASTKD4, P2RY2, UST,
HIPK1, LCOR, CDV3, FEM1B, ADH7, ALDH3A2, GDF7, AP004289.2, SEC31A, DST, METAP1, LYPD6B, PRDM1, PDHA1P1, ATL3, UBASH3A, KDM7A, MTERF1, HENMT1, SCEL, DSG3, AC124914.3, ELK4, PANK3, KIF9,
CTNND1, RP11-375N9.2, OR52B5P, BNIP3P40, EIF4EBP2, TEAD1, RPL31P57, RBL2, IL2RB, MTF1, WNK1, H2AC11, MACF1, LYPD3, RP11-54I5.1, DNAJC13, PKHD1L1, RGMB, MTND5P14, RP11-556O9.4, PCDHGB3, NAMPTP1, SMURF2, ZNF75BP, TXLNGY,
ZNF460, DSC2, LRRC37A4P, AC019070.1, ITSN2, MAPK6P3, GJB4, AC069368.3, HUWE1, H4C16, RP11-169K17.2, GRHL1, YRDCP1, PHC3, RP11-712B9.6, ZNF638, UBR4, BNIP3P39, APOM, LRP1, CEACAM1, GOLGA4, PMS2P9, RP11-337A23.5, RACK1,
C6orf132, NPM1P14, HIPK2, TENM4, FAT2, PLEKHM1, RP11-117N2.2, TPMTP2, EIF4A2, RP11-72B4.2, ESYT2, A2ML1, AHNAK2, CERS3, OR5K2, VMP1, SMG1, RP11-445J14.1, GPR52, UBAP2L, RPL3, ASH1L, MTRNR2L8, H2AC12, LDLRAD4,
H4C4, GPAM, DDX39B, IFNK, RP11-616M17.1, PCDHGA11, SLC5A3, PTTG1P1, RP11-635N19.2, ZPR1, TVP23CP2, TCAF1P1, RP11-317F20.2, RP11-397J20.1, SACK1F, CRIPTOP6, RP5-979D14.1, RP11-144O23.22, NIN, MFSD1, MRPL57P8, SETD2, RALGAPB, IL6ST, UBE2V2P4,
TSC22D3, GRAP, GS1-115G20.2, CRYBG3, LYARP1, SNRPGP18, EPB41, ARL4C, VPS13A, HOMER1, IVL, RASAL1, RANBP2, RP11-34P1.2, AGGF1P3, ATP13A4, CLCA2, RELL1, HMGB1P35, TJP1, FOSL2, DOP1A, PHACTR2P1, SYNE2, SBF1,
PHF20L1, ARL4AP1, ZBTB1, TPSB2, PATJ, DCAF13P3, MAOA, DIO2, H4C13, ATL2, RP11-829H16.5, ATP8A2P2, DUSP14, LRBA, RP11-46A10.8, HES7, HMGB3P9, AC003002.4, CTA-253N17.1, SERPINB13, TRAPPC8, DOCK1, RP11-797J4.1, PGGHG, BIRC6
